Organism: Homo sapiens
Source: ChEA3, ARCHS4 co-expression library
Content: the 300 genes whose expression follows the factor's most closely across public RNA-seq samples

Co-expressed genes (300):
ACTL10, NRG2, ACOT2, FAM53A, TRAPPC5, SLC39A3, SCAND1, JOSD2, MIF, ANKRD54, OPA3, PYCARD, LAGE3, MED19, TP53RK, PLD6, BST1, ANKS3, PIN1, DNPH1, CRLS1, TMUB1, TMEM134, LSM7, MRPL52,
NDN, FAAP20, GADD45GIP1, HERC3, MPLKIP, ZNF785, NUDT8, SLC33A2, TP53I13, TIMM13, MRI1, AVP, DUT, H2BC20P, NDUFB10, POLR2L, PSMG4, IL12A, TMEM266, ISY1-RAB43, RTL8C, RPL36, HCAR1, CA5A, PTGDR2,
DNAJC1, MTFMT, PHLDB3, ACTR2, HACD1, SLC35E3, NDUFA3, MRPL4, LINC00265-3P, ZBTB8A, RPAIN, P2RX5-TAX1BP3, TRIM73, PDZD7, POLD2P1, SPRYD4, NDUFV3, BCAS4, POLR2I, GEMIN6, TM7SF2, CEACAMP1, EBPL, BRICD5, BOLA2B,
ZNF713, ZBTB8B, SP1, IQGAP1, UQCC3, SMIM10L1, TRIP12, NHLRC4, AP1M1, SLC27A3, NAA38, POLR2F, PICALM, STOML1, ZNF793, PUS1, NMNAT1, NPFFR1, TLN1, ANAPC11, UQCC5, ZNF556, COA8, NDUFA7, PBX2,
KRT16P3, PDCD6IPP2, NDUFA11, FAM120A, MRPS21, MCMDC2, MZT2B, TMEM192, LSM4, NT5C, FAM221A, TIMM8B, CHAF1B, KLF13, POP7, TSLIG3C, BOLA3, CIMIP2A, IGF2R, RFPL4AP5, MYH9, TGOLN2, NHP2, ZNF554, SPIRE2,
SFXN2, LASP1, TMPRSS11BNL, PSPN, TMEM223, METTL2A, MSN, ZDHHC24, MRPL57, MCL1, PET100, FAM110A, NDUFS7, WDR18, MMAB, SLC6A6, RABEP2, PAAF1, HYPK, SERF1B, RAD51C, UQCR11, BLTP2, ZSWIM7, POLR1G,
ZNF891, MINK1, ARAP1, HERC2P5, TIGD5, SPC25, IFT22, ZDHHC5, PRR19, ATP5ME, ARHGAP9, HERC2P8, COG8, PDE4C, FXN, ZNF774, EIF4B, CCDC137, POLR3K, AAMDC, ASB16, DCTPP1, KCP, EHBP1L1, SLC27A5,
SURF6, RDH13, PTBP3, SCLY, ANKLE1, GGCX, TBCB, PGBD4, PRAF2, ZBTB7B, TRIM72, TGFB1I1, DHRS7B, POLR2J3, AP4S1, GTF2IRD2, CINP, METTL21A, FRMPD1, TRIM41, ZNF500, ZNF506, COX5B, ZNRF1, RPS15,
SPACA6, MTPN, SNRPF, ATP11B, ZNF70, ELOB, MRPS17P1, TSLIG1, ISYNA1, OTUB1, PKD1L2, ATP1A4, TIMM50, SNRPD1, ANO6, ALKBH4, ARID3A, FAAP24, TMEM105, TCF23, RPS19, RBM22P2, SPRED3, CACNB4, ELF4,
ZNF716, HDDC3, ATXN7L3, SCAND2P, COMMD4, COQ4, ARHGEF11, SERF1A, SLIRP, CCDC24, ST3GAL2, RPLP0P2, CNR2, RPS27L, RAD23B, MZT2A, AFMID, ANAPC15, FLYWCH2, OVCA2, SUN2, RAPGEF1, PXMP2, CDC50A, PTCD1,
ADAR, PROSER3, RILPL1, EIF5AL1, ACIN1, MYO15A, NFE2L1, ZNF829, LRRC57, GANAB, CNPY2, PRSS57, SEPTIN9, NDUFB6, LENG8, P2RY11, NOP9, APH1A, EMC4, LAMP1, ZNF8, PTGR2, RUNDC1, ARHGEF2, OR7D2,
MRPL40, IGHD1-1, IGHD1-14, IGHD1-20, IGHD1-26, IGHD1-7, IGHD1OR15-1A, IGHD1OR15-1B, IGHD2-21, IGHD4-11, IGHD4-17, IGHD4-23, IGHD4-4, IGHD4OR15-4A, IGHD4OR15-4B, IGHD5-12, IGHD5-18, IGHD5-24, IGHD5-5, IGHD5OR15-5A, IGHD5OR15-5B, IGHD6-13, IGHD6-19, IGHD6-25, IGHD6-6

Transcription factor: ZNF771 (zinc finger protein 771)
